Gene set: NAMALWA
Species: Homo sapiens
Database: Harmonizome dataset Klijn et al., Nat. Biotechnol., 2015 Cell Line Gene Expression Profiles
Set type: cell line
Association: gene-cell line associations by differential expression of gene across cell lines
Measurement: gene expression by RNA-seq

High expression (1639):
SAXO2, MIR1244-2, TAF5, ZNF107, LYRM7, CDK13, BOLA2B, SGO2, SNORD24, RABGAP1L, SKP1P2, SUMO1P3, FANCD2OS, FAM53B, CSNK2A3, PALS2, SRRD, TASOR2, ANAPC1, ARL5A, R3HCC1L, E2F2, MIR1279, TMEM131L, LOC100128908,
SERBP1, NAA16, DHX9, MIR600, ANKRD46, E2F5, BACH2, ANP32E, SEPHS1, RAG2, HNRNPD, SNORD45A, MIR573, IPO5, SNORD18B, IKZF5, CEP135, GGA2, HNRNPH3, DUSP19, METTL18, SMAD1, SNORA33, ZUP1, MATR3,
CUL3, SNRPF, ELAC1, ETS1, DLEU2, SNORD101, DBF4, PHYH, MIR4461, RAG1, PUS7, CCZ1B, SNORD58A, EXOSC9, SKA1, GAR1, HNRNPA3, SNORD6, THUMPD2, KIF2A, VAMP4, TERF1, DNA2, BTBD18, WDR38,
MIR7-1, SNORD38B, CNNM3-DT, SPATA24, SNORD36C, ZNF273, SMG1P7, SMG7, RSBN1L, SNORD14B, DAZAP1, PMS2CL, PRH1, MSH6, GNA13, SMARCA5, PDS5B, MTRFR, SNORD103A, LDAH, DEPDC4, RPS3A, TOP1P1, PPAT, LOC649330,
RALGPS2, LIG4, KLLN, CUTC, CHAC2, HNRNPCL1, SLC35E3, MYCBP2, NUP42, ANP32A, BLM, LOC374443, RUMY2, ZNF138, SLC71A3P, SNORA66, CCZ1, ACTR2, ZNF92, LILRB3, TMEM243, SNRNP48, DIS3, ATG4C, SNORD52,
ASF1A, CCNT2-AS1, PRDM2, LOC643387, AP4E1, TAPT1, LOC100506562, SNORD45B, TSLIG3B, TOP1, PLEKHA2, THAP9, GARS1, HMGB1, KIF11, IRAK1BP1, TFDP2, IWS1, RTN4IP1, RBM45, PPP1CC, TPP2, MIR1244-1, CCNA2, TAS2R68P,
CHAMP1, SPDYE3, KIAA1586, FAM120A2P, CAMK2D, AP3B1, ME2, CBX3P2, CPSF2, DUS4L, WDR36, CDKL1, CDC40, YWHAG, CBLL1, MRPS18C, TAPT1-AS1, SNORD119, ZCCHC10, SNAP23, VPS13D, CENPC, PLCL2, LOC100133091, DDX20,
TERF2, UBAC2-AS1, RAD17, GABPA, ABHD17B, MIR600HG, LOC100128164, GTF3C6, RNF34, NAA15, MGC27345, SP4, ZCCHC7, SNRPD1, CAB39L, PMCH, FAM111B, SNRPE, QTMAN, MBLAC2, PGGT1B, ZNF680, AOX2P, SNORA59A, R3HDM1,
LSM5, OBI1, KCNJ13, ATR, MIR4426, SNX2, UBE2K, TMA16, OSBPL11, PNRC2, ARLN, SUV39H2, ANP32AP1, ALDH5A1, GAB1, UBE2N, GCSH, UBE2MP1, BUB1B, RMI1, ZNF101, RRP1B, ANP32CP, POLR1F, TAS2R14,
LOC341056, FLJ44635, SNORD51, MTF2, LRRC57, TOP2B, ORC5, TADA1, SNORD100, NDC1, MRPS14, LSM11, IKZF2, SMAD5-AS1, CCDC88A, LOC100507557, FKBP5, PIBF1, SNORD4A, COP1, COA1, ORAI2, NDUFA5, TAMM41, GCSAM,
EIF3B, CENPH, DYM, HPS4, RPL22, NSUN6, TSLIG1, TAS2R20, ARHGEF7, PSMA2, RIOK2, ABCE1, METTL21A, RNF5P1, TIAL1, ASNSD1, METAP2, RNASEH2B, ARL14EP, TFIP11, TCF3, DHFR, ARL15, CAMKMT, FTX,
HNRNPA2B1, RNF144B, DARS1, EEF1E1-BLOC1S5, COG2, USP7, BCL7A, SNORD12B, KATNBL1P6, SNORD36A, CUL1, TRANK1, DCK, MED28, PRKAR2B, MTFR2, LOC389247, ABRAXAS1, TRMT10A, DNAI7, CCDC138, FAM204A, NOL9, PLEKHA8, AANAT,
BCLAF1, NCAPG, UCHL3, HNRNPK, EBLN3P, SNORA3B, CHEK1, IGF2BP3, NRF1, HYCC1, USP13, SLC7A6OS, SNORD58C, ALG6, CCDC117, BLOC1S6, POM121, CCDC167, SSBP1, HAUS2, VRK1, SPRING1, SNORA26, TBC1D1, POLE3,
RAPGEF6, ULK4, DNAJC2, EPM2A, LEKR1, KDM8, RAB28, HELLS, NUS1, SNORA5C, RWDD4, PPIP5K2, DCP2, MIX23, COX18, DCAF17, FAM133B, MYO1H, MEX3C, ELF1, SLC25A12, STX7, AMZ2P1, POLR2D, HECA,
STRBP, QTRT2, IFI16, MOB4, SETDB2, CEP128, IL10RB-DT, RAD18, PPP3R1, EFCAB10, SIRT1, TPI1P2, PAICS, HMGB2, SEPTIN7, SLC25A33, PARP11, FARSB, RBBP6, LRRC40, IPO11, POLR3B, FBXO42, SNORD125, RRM1,
SNORA17A, TBX21, GTPBP10, DTD2, RC3H1, NADK, ATP6V0A2, LOC440600, CTCF, DCAF12, DR1, FOXO1, MRPL42, RAN, LRRC37A2, LUZP6, MTPN, RNF32, CREB1, PSMA4, MT-TG, TFDP1, RMI2, OSR2, MIR3653,
MIR4700, C10orf88, GTF2H2C, RBM26-AS1, BLOC1S5, ITPR2, TMEM232, RAPGEF2, SNORD28, TCERG1, SEC61G, TEX10, PARP1, BCAT1, KANSL1L, NAP1L1, KATNAL2, RMND5A, DDX18, PDE6D, NDUFAF7, MCPH1, TSN, NDUFAF1, UTP15,
PVRIG, LOC100128361, PA2G4P4, FAM161A, ATP5F1EP2, UBE2J1, LOC100289495, MBNL3, GPR75-ASB3, RUMY4, ARHGAP19, CNOT1, ASB3, HNRNPA1P10, LOC100505932, UQCRHL, GUF1, LOC100506473, LOC731605, MT-TW, RASAL1, EEF1E1, UBE3D, C1orf220, ACBD6,
MIR3198-2, NUP205, SNORD42B, UVRAG, PIK3CA, EXOSC1, PNPT1, SREK1IP1, ZNF407, POLR3C, NCBP1, SCML2, LOC390806, MRPL42P5, SMIM14, MIR3658, SHLD2, BAZ1B, ACMSD, VPS33A, SNORA73B, RFC1, C1QL3, NAA25, WDSUB1,
CEP41, QRSL1, LOC100652897, APLF, MRPL48, CEP19, SNORD78, ZNF684, SNORA51, SHOC2, KPNA3, MIR590, SNORA2C, PDS5A, LOC645513, MARF1, FAM107B, MBD4, PAXIP1-AS2, SATL1, MSH2, RINT1, SPC25, ENOPH1, LZIC,
SBNO1, FDXACB1, LOC100132352, ARHGAP19-SLIT1, H2AZ1, PRPF40A, CISD1, SF3B1, SAMD13, LOC339666, STARD7, SNORD73A, PARPBP, C11orf65, ACADM, SCLT1, PSME4, MIR922, GPLD1, BCDIN3D-AS1, PCLAF, AMMECR1, MRPS31, USP1, LRRC34,
CCT6A2P, SNORD36B, ANAPC10, CEBPZ, CEP83, SPDYA, LIPT2, KATNBL1, KCNN3, WAPL, HELQ, SNORD12C, TRMT61B, UPF3A, TTC21A, TARDBP, HNRNPR, IQCB1, LSM14A, GINS3, SLC2A5, SNORD38A, MTERF1, MT-TH, WDR76,
MPHOSPH10, EPCIP-AS1, TIPRL, EZH2, FAIM, GSPT2, SCARNA13, KLRG1, CPSF3, PRDM15, BCDIN3D, SNORD81, SMAD4, PGM5P2, SMC6, WIPF1, TRAPPC8, SYNC, TIGD4, TCF4, CD72, RPAP3, PMS2P1, CASP2, PRCC,
STYXL1, USP42, LOC100507250, SPMIP4, PPIL3, PM20D2, YEATS4, MCM10, NUFIP1, USP53, FAM227B, ZFAND4, FXN, SSB, SLC16A1-AS1, MIR548D1, MIR17HG, PCGF6, CYB5R4, SMIM8, ZBTB24, RB1, POU2F1, LIN54, MEIG1,
C12orf60, ZNF639, CNOT6L, FAM76A, PPP4R3B, CYP2R1, ZNF808, KDM1B, MIR3651, RCBTB1, SIMC1, REL, METTL5, ARL17A, RGS16, ZC3H8, TRA2A, SNORA71A, SNORA5B, NUF2, SUZ12, LOC148413, DNMBP-AS1, HSF2, RIC1,
TAF7, POLR2M, RNGTT, NR6A1, MIRLET7D, MAP3K15, FANCD2, ZNF800, SNW1, LOC100294341, EDEM1, MIR548AA1, HMCES, ROCK1, STKLD1, GIN1, SNORA71B, CPSF6, ING3, CPSF4L, KHDRBS1, CCDC162P, SNORA27, MEF2A, GPR146,
RBIS, BORA, LOC100507306, RBM27, BLMH, DIMT1, DCLRE1C, PMS1, ARHGAP11B, LOC100507599, DTL, KLHL8, TEFM, N4BP3, PIK3AP1, CBX3, PIH1D2, BIRC6, LLPH, HNRNPC, BCL6, U2SURP, EIF4E, SLC4A5, HBS1L,
REV1, FMO4, RFXAP, LOC100287042, MND1, CDCA7, PNLDC1, RAD51, PMS2, ABI1, FIP1L1, MORC2-AS1, TIFA, SNORD16, PPP4R3A, YTHDC2, DNAJC12, YBX1, C18orf54, TMEM183BP, PMAIP1, UBOX5-AS1, SNORD96A, AASDHPPT, SNORD21,
SMC3, MIR106B, SHLD1, DESI2, ESCO1, KIAA1328, LOC100506746, DPY19L2P2, FABP5, LNP1, ELAVL1, LOC441242, DENND4A, UPF2, SNORA29, LOC100506248, RPL21, HSP90AB3P, DDX46, LOC100506551, KIAA0040, SGO1, ZHX2, RFC3, MARCHF7,
PELI1, SMG1P2, CHEK2, LOC100093631, MARS2, LOC100507258, GPALPP1, FIGNL1, TYW1, RHCE, RAPGEF5, BPTF, PARGP1, SNORD22, MIR1291, WDCP, SNORA84, SNORD50B, USP34, FLJ13224, SLC26A5, NIFK-AS1, ZNF814, UBE3A, ZBTB48,
LINC00662, LRRC70, CHCHD7, HNRNPA1L2, ARMC8, RBM26, SRSF3, MICOS10, COPS4, CENPP, ANKRD36BP1, GRK4, TMED8, RBMX, LINC00852, LOC401010, UBIAD1, GINS2, UIMC1, WDR41, UBE4B, PMPCB, INIP, CHCHD4, PPP2R5C,
NKAPD1, RAP1B, ZNF141, PMS2P5, SNORD46, IFT70B, PPTC7, LINC00987, CENPW, KHDC1, PJVK, AIMP1, LINC00652, SNORD103B, SUPT16H, MAGOH, CDC7, PRPF38A, NFATC3, GTF2H2, MIR943, PEX5, LOC100289361, NDUFAF4, FAM86EP,
MAN1A1, ARPC5, SCARNA22, ODC1, ZFAT-AS1, SSU72, RPL23P8, MIR630, GTF2H2C_2, LOC145783, ZNF586, PPM1B, NACA2, RBBP4, SNORD35B, FIRRM, WDR12, GLMN, PPM1K, SNORA24, SUMO2, SERHL2, KPNA5, MTPAP, ADNP,
SNORD80, ELL3, RPL17, TOPBP1, SPICE1, LOC100506844, POLA1, S1PR2, NPIPA3, ZNF174, STIM2, ZNF22, PI4K2B, LOC646214, TRIM59, ZNF726, TSGA13, CTDSPL2, KCTD20, KYAT1, NIFK, PAXBP1-AS1, TNFRSF13C, PUS10, SNORA13,
PKD1L3, CAND1, CWC22, ZNF326, SNORA17B, MIR186, FAM117B, TENT2, ZNF253, GSPT1, POU2F2, ZCCHC8, CLEC2D, USP38, POLR1B, UBP1, SNORA41, THAP5, C4orf46, KMT2E, SLC25A19, OGFOD1, SNORD31, FAM81A, DCUN1D5,
PLK4, ELF2, TRAPPC13, CD27, NAF1, OVOL3, FANCB, SMARCAD1, MBTD1, HMGN3-AS1, ZNF106, RIMS3, EIF1B, LOC100507501, CPNE5, ERCC6L, SYNCRIP, COQ3, LINC00938, RP2, FLJ37201, GON7, MT-TA, PIPSL, SNORA68,
MTA3, BRCA2, EFCAB7, SRPK1, FOXN2, CLP1, METTL14, INTS12, DNAJB7, PPHLN1, ANKRD26, RBM38, GLCCI1, SNORA71E, MEF2B, BORCS8-MEF2B, LOC493754, ZBTB2, ZXDA, SNORD102, SNORA65, DRC10, C12orf43, SLC7A6, SARNP,
NGLY1, SNORA62, CAAP1, TLK1, RPRD2, SRSF1, DUT, SIKE1, SNORD60, PARG, TPD52, SINHCAF, LOC257396, SNORA32, LOC285074, HMGN3, TXNL1, TIPIN, RPS28, ARMC10, NSL1, SLC25A32, COXFA4, SASS6, TAS2R19,
MRPS17, MT-CO1, KIF27, CACYBP, BKGD, DMTF1, STK24, LINC00471, ASB13, CEP162, RANBP2, RITA1, ZNF519, ATOSA, MT-TT, LBR, PPP6C, APIP, PMS2P4, FBXO11, ZNG1B, NOPCHAP1, MCM6, LOC100506302, SNORA8,
NLRC3, TEX22, NUCLEOLIN, PHOX2A, CNOT11, CBX5, CBFB, LOC100288842, CCT6A3P, MT-TN, RBM17, OTUD6B, ATIC, CS, LOC400099, GPD1L, PPP2R1B, CCDC69, NACA4P, SLF1, NUB1, CBR4, GNB1, RPIA, MIR1254-1,
SNORA7A, MFNG, C10orf143, LOC100505549, ARHGEF6, KMT5A, FAM78A, NUDT21, PUM2, FAM241A, KNL1, UPF3B, BRCA1, FAM167A, ATP23, PIN4P1, NUP133, SNORD30, SNHG15, ANAPC7, CCNH, CNOT4, SLC25A40, RFX5, UCP2,
STX18-AS1, LARS1, LINC00957, FAM86HP, ABRAXAS2, AK2, UTP3, RPL17-C18orf32, DNAAF10, ZNF22-AS1, DDI2, LOC100505951, PRMT3, TRMT1L, SEC62, CDKN2AIP, SART3, TRA2B, TMPO, CXCR5, SPDYE1, HDIP1, MDM2, ABHD18, GATC,
RNF138, LRRIQ3, SECISBP2, PLCG2, XPO1, STK17B, MARCHF1, LOC100506071, CD79A, SMC5, SLIRP-OT1, ETFDH, TPRKB, ANP32B, PLAA, TTF2, SLX4IP, PPFIBP2, CASP8AP2, MSH3, PRKACB, CD83, SNORD26, SCARNA16, ITGB3BP,
VPS13A-AS1, EIF5B, SMC2, SNORD29, MCCD1, TRPM7, POLR3K, WASHC4, MCM3AP-AS1, MFAP1, FBXW4P1, RAMAC, SNORD44, TERF2IP, PHOSPHO2, RBM28, SET, PRMT9, BMS1P20, MAD2L1, TSEN2, CFL1P1, TLR1, CSNK2A2, KLHL10,
DDX10, SNORA3A, DKFZP586I1420, CENPL, CYFIP2, SNORD77, CSTF2T, ARHGAP11A, TRAF6, SYNRG, FAM186B, NUDT5, LOC728743, DEPDC5, HIGD1B, TMEM81, FP6628, ZEB1-AS1, ANAPC4, TGS1, HEATR4, E2F6, ST6GAL1, ZNF143, SNRPG,
COMMD2, RPP30, MRM2, BIRC3, MRPL35, NUP153, C9orf43, ZNF430, CORT, TRAF3IP2-AS1, C3orf49, POT1, NRBF2, SMC4, SAFB, PWWP2A, EXOSC8, DGUOK, BNIP1, PAG1, PGBD4, NUTM2A-AS1, BUB1, SIRT4, LOC729088,
RBBP5, UBE2D3, CEP152, DNMBP, ATP8A1, RBM12, PTP4A2, ALG1L2, ZNF678, PLEKHG1, LOC100507217, RNF8, CCT3, DCPH1, BCKDHB, SEPTIN7P2, LARP1, LRPPRC, KCNIP4, ZNF718, MCMDC2, SNORD12, HAUS6, LOC100507670, YOD1,
SNORA4, API5, ZNF557, SMAD5, LCA5L, PMS2P2, KYAT3, RNU2-1, HAUS3, SUPV3L1, CEP57L1, DDX21, MT-TK, SAXO6, USPL1, NPL, ZNF782, UCHL5, CARF, RNU2-2, ALMS1, CNOT9, DNAJC3-DT, PMS2P3, WDR48,
SNORA73A, PROSER1, CABLES2, CEP350, ABCB7, MRPL39, GTF2A2, MIEF1, MBD2, ZRANB2, POLQ, FRG1, UBE2E1, VAC14-AS1, POLA2, C15orf40, MAP4K2, MTRES1, IFNAR2, CENPM, MIR761, TNFAIP8L2-SCNM1, GMNN, SH3BGRL, TSTD3P,
CD27-AS1, ADAR, WIPI2, RPS26, ATAD5, SNORD110, RELB, RASGRP3, CFAP97, SCAF4, PANK1, RPA3, DLEU1, LINC01128, AFG1L, FASTKD1, MMAA, DLEU2L, SNHG32, AIDA, NR1I3, MRPL20, FAM76B, LCORL, RUMY1,
U2AF1, WEE1, MIR1248, DLD, MTMR12, SPEN, LCP1, PPP1R3F, TSACC, NFYB, ADSS2, UHRF2, LINC00926, SNORA69, TBPL1, ASPHD2, SDE2, DCUN1D2, METTL4, TLR9, CCNK, KIF20B, KCNMB4, MYCBP, USP49,
SCNM1, ZNF296, LARP4, SDHAF3, HPF1, MCM7, CHST5, SMIM20, EIF2AK3, SLC35B4, CSNK2A1, DUSP12, PRRC2C, CHUK, NFATC1, GJA9-MYCBP, MT-TC, PHOSPHO2-KLHL23, BYSL, ZBED4, MIR4712, KLHL23, PRPF18, HCG18, GTF2E1,
C1orf50, MIR3917, CMSS1, EIF2B3, TATDN3, SNORA9, CDCA7L, MKLN1-AS, MASP2, RAB3GAP1, JADE3, SNRPD3, PPA1, DYNC1LI1, KDM4C, SNORD45C, CDV3, SKA3, PSMG1, GPN3, PCID2, NIPA2, SETD6, ZNF451, GPATCH4,
ZNF614, PIK3R4, STK4, ZBTB14, WDPCP, CASP9, SNX31, MIR4680, SFT2D3, ZNF100, TAF9, POM121C, RWDD1, MT-TY, RWDD3, LINC00115, TNPO3, SNORA6, PAPOLA, HMGN5, SNORD18C, ZNF277, C16orf86, RFX3, RMP64,
RAPGEF1, WDR43, LOC100147773, ERCC5, DZIP3, MIR641, CLEC4A, MED20, BFSP2, LAPTM5, CCT8, UBL7-DT, GABPB1, MIR4258, CD37, ZRANB3, ERICH1, AP4B1-AS1, CEBPZOS, DDX52, BCAS4, UPRT, TEX19, CD22, CDADC1,
METTL2B, COIL, SPCS2, DLG2, RPL7, DOK3, DAP3, TRMT10B, KGD4, SNORA60, NPM1, RPL13AP5, NDUFB3, TTC33, LOC100127974, TMEM209, ID3, HARBI1, BTBD1, PIK3CD, NCKAP1L, SIGLEC10, TRMT10C, ANKLE1, CCND3,
AGTPBP1, ARHGAP30, VKORC1L1, GMPS, TP53BP1, SLTM, THUMPD1, CDC23, ZMAT5, CHD7, MPLKIP, CCDC90B, SP140, SNORA1, SNRPA1, PRPS1, SNORD86, PPM1E, SYNE3, SNORD18A, DRC2, PPARGC1B, TRMT6, PARP8, LOC648771,
SPCS3, SLC6A16, LARP4B, POLD2, MRAP, PPP1R8, DET1, SNORD27, MIR423, COCH, CCP110, NSMCE3, STRN, PSMC2, DIAPH2, FRA10AC1, SNORA25, CCDC81, RBM33, MIOS, SWAP70, LOC100129148, HINT1, ZNF398, LINC00630,
TTC1, LRRC47, CLEC16A, SCFD2, EIF3J, PCNA, GDI2, NUSAP1, SNORA71C, NBPF8, SUMO1, NUP50, THRAP3, RAP2A, MPZL1, RIOK1, MTMR1, CFAP20, SLC35D1, PRDM10, CDK1, LOC344967, LINC01560, SERPINE3, POMZP3,
SON, TCF12, CDK8, RPL18A, GNAZ, CCDC87, AKIRIN2, RFX7, MIR4263, SCYL3, XRCC5, POC5, GNG7, DPP8, LONRF1, ZNF669, ZNF766, DEPTOR, RRM2, SNORD54, ZNF14, SPACDR, HMG20A, HLA-DOB, ERICH6,
PLAG1, KRIT1, TMEM126A, CDC123, GNPAT, USP6NL, KIF14, PEX19, RPL39, TSLIG3A, SAP30, USP14, B3GAT2, XRCC2, SNORA81, CRSP8P, DHX36, ESPL1, PSMD1, SNORA72, APTR, UBE2E2, KLHL2, AMD1, DPH3P1,
PRKDC, TUT7, LOC653712, CEP85L, MT-ND6, COPS2, SNORA10, FSIP1, CWC27, CCNJ, HPRT1, ISG20L2, RSRC1, METTL15, CEP126, IRAK4, MIR93, UBE2G1, ZNF267, TAF4B, EIF4H, TRNT1, YIPF1, NUDT4B, MAST3,
HMGN2P46, LOC645405, BET1, S100PBP, ZKSCAN4, SREK1, PCF11, NOAZFP, SNORA31, WTAP, ZNF485, TFEB, STARD7-AS1, MCMBP, C1orf74, WDR88, CAPZA1, CELF1, ZNF439, VESTAR, SPAG17, TOP2A, XRCC4, MIR4639, UBE2V2,
TFAM, CKS1B, SNORD57, DDX50, ZBTB44, GPER1, MAP3K7, LOC100287015, ZCCHC3, HELZ, FER1L5, LRBA, IGF2BP1, RANBP6, DNAJC8, TDP1, TTC4, ANKRD44, LOC401127, XPO4, SEPTIN1, FANCI, PRORSD1P, HAPSTR1, BBIP1,
SCAF11, CNTRL, LOC100291105, NUP35, LRRC39, IPO5P1, RWDD2A, LOC100630918, SEPTIN6, NUP43, MYBPC2, LINC00294, SLC10A7, DMC1, SNORA20, GFM2, MIR4723, SMIM45, SNORA14B, ZNF671, ANP32A-IT1, AASDH, LOC100130856, BOLA2, LDHB,
ANKRD13C-DT, SEC24B-AS1, ARHGDIB, CEP120, CUL4A, OSBPL9, LYPLA1, CIPC, LOC100506023, CRLF3, GTPBP8, NOP14, GTF3C2-AS1, NAPSA
